Organism: Mus musculus
Source: Enrichr library MGI Mammalian Phenotype 2017
Set type: genes associated with a phenotype

Genes (11):
Apc, Lzts1, Men1, Nfe2l2, Pax6, Pten, Sirt2, Smad4, Tes, Tff1, Tgfb1

Set: MP:0010301 increased stomach tumor incidence
